# Intra-Golgi and retrograde Golgi-to-ER traffic

Organism: Homo sapiens
Source: miEAA, miRPathDB Reactome mature

microRNAs (16):
- hsa-miR-103a-3p
- hsa-miR-1296-5p
- hsa-miR-130b-3p
- hsa-miR-142-3p
- hsa-miR-148a-3p
- hsa-miR-149-5p
- hsa-miR-15a-5p
- hsa-miR-15b-5p
- hsa-miR-16-5p
- hsa-miR-186-5p
- hsa-miR-193b-3p
- hsa-miR-195-5p
- hsa-miR-30c-5p
- hsa-miR-34a-5p
- hsa-miR-922
- hsa-miR-92a-3p
